GO term: protein auto-ADP-ribosylation
Species: Mus musculus
Database: Gene Ontology annotations
Description: The ADP-ribosylation by a protein of one or more of its own amino acid residues, or residues on an identical protein.
Identifier: GO:0070213
Synonyms: protein amino acid auto-ADP-ribosylation
Parent terms: is a post-translational protein modification
Aspect: biological process
Evidence codes: IBA biological aspect of ancestor; IEA electronic annotation; ISO sequence orthology; ISS sequence or structural similarity

Genes annotated directly (8):
- Parp1 (poly (ADP-ribose) polymerase family, member 1): involved in, ISS; ISO
- Parp3 (poly (ADP-ribose) polymerase family, member 3): involved in, IEA; ISO
- Parp6 (poly (ADP-ribose) polymerase family, member 6): involved in, ISS; ISO
- Tnks2 (tankyrase, TRF1-interacting ankyrin-related ADP-ribose polymerase 2): involved in, ISO
- Parp11 (poly (ADP-ribose) polymerase family, member 11): involved in, ISS; IBA; IEA; ISO
- Parp10 (poly (ADP-ribose) polymerase family, member 10): involved in, IEA; ISO
- Parp12 (poly (ADP-ribose) polymerase family, member 12): involved in, ISS; IBA; IEA; ISO
- Tiparp (TCDD-inducible poly(ADP-ribose) polymerase): involved in, IBA

Genes annotated directly: involved in, ISS; IEA; ISO (4):
Parp8 Parp2 Tnks Parp16
